# multivesicular body membrane

Organism: Homo sapiens
Source: Harmonizome dataset GO Cellular Component Annotations 2023
Set type: cellular component
Association: gene-cellular component associations from curated gene annotations
Measurement: association by literature curation

The lipid bilayer surrounding a multivesicular body. (Gene Ontology, GO_0032585)

Genes (20):
- ABCB6 (ATP binding cassette subfamily B member 6 (LAN blood group))
- ATP13A2 (ATPase cation transporting 13A2)
- CD63 (CD63 molecule)
- CHMP1A (charged multivesicular body protein 1A)
- CHMP1B (charged multivesicular body protein 1B)
- CHMP2A (charged multivesicular body protein 2A)
- CHMP2B (charged multivesicular body protein 2B)
- CHMP3 (charged multivesicular body protein 3)
- CHMP4A (charged multivesicular body protein 4A)
- CHMP4C (charged multivesicular body protein 4C)
- CHMP5 (charged multivesicular body protein 5)
- CHMP6 (charged multivesicular body protein 6)
- CHMP7 (charged multivesicular body protein 7)
- LAPTM4B (lysosomal protein transmembrane 4 beta)
- NSG2 (neuronal vesicle trafficking associated 2)
- PMEL (premelanosome protein)
- RAB27A (RAB27A, member RAS oncogene family)
- RAB27B (RAB27B, member RAS oncogene family)
- SLC9A8 (solute carrier family 9 member A8)
- TMEM9 (transmembrane protein 9)

Link: http://amigo.geneontology.org/amigo/term/GO:0032585
